# negative regulation of transmembrane transport (GO:0034763)

Organism: Homo sapiens
Source: miEAA, GO Annotations indirect mature

microRNAs (33):
hsa-miR-5682, hsa-miR-8485, hsa-miR-362-3p, hsa-miR-93-3p, hsa-miR-3192-5p, hsa-miR-1236-5p, hsa-miR-590-3p, hsa-miR-329-3p, hsa-miR-3164, hsa-miR-324-5p, hsa-miR-4789-3p, hsa-miR-491-3p, hsa-miR-3120-3p, hsa-miR-4511, hsa-miR-607, hsa-miR-139-5p, hsa-miR-377-3p, hsa-miR-4775, hsa-miR-4722-5p, hsa-miR-4738-3p, hsa-miR-585-5p, hsa-miR-4452, hsa-miR-335-3p, hsa-miR-603, hsa-miR-545-3p,
hsa-miR-1305, hsa-miR-4496, hsa-miR-873-5p, hsa-miR-4719, hsa-miR-1286, hsa-miR-6820-3p, hsa-miR-374c-3p, hsa-miR-3941
